Disease: contact dermatitis
Species: Rattus norvegicus
Database: Alliance of Genome Resources disease annotations
Description: A type of acute or chronic skin reaction in which sensitivity is manifested by reactivity to materials or substances coming in contact with the skin. It may involve allergic or non-allergic mechanisms.
Identifier: DOID:2773
Synonyms: contact dermatitides; contact dermatitis/eczema; Contact Eczema; contact hypersensitivities; Contact Hypersensitivity; Contact Sensitivities
Parent terms: is a dermatitis; is a Eczematous Skin Diseases
Child terms with annotated genes: irritant dermatitis (2); allergic contact dermatitis (105); occupational dermatitis (3)
Evidence codes: IEA electronic annotation

Associated genes (14):
- Plau (plasminogen activator, urokinase): implicated via orthology, IEA based on PLAU (Hsa)
- Dock8 (dedicator of cytokinesis 8): implicated via orthology, IEA based on DOCK8 (Hsa)
- Cd46 (CD46 molecule): implicated via orthology, IEA based on CD46 (Hsa)
- Cd80 (Cd80 molecule): implicated via orthology, IEA based on CD80 (Hsa)
- Pcdh1 (protocadherin 1): implicated via orthology, IEA based on PCDH1 (Hsa)
- Cd46l1 (CD46 molecule like 1): implicated via orthology, IEA based on CD46 (Hsa)
- Stat4 (signal transducer and activator of transcription 4): implicated via orthology, IEA based on STAT4 (Hsa)
- Il18 (interleukin 18): implicated via orthology, IEA based on IL18 (Hsa)
- Il13 (interleukin 13): implicated via orthology, IEA based on IL13 (Hsa)
- Spink5 (serine peptidase inhibitor, Kazal type 5): implicated via orthology, IEA based on SPINK5 (Hsa)
- Havcr2 (hepatitis A virus cellular receptor 2): implicated via orthology, IEA based on HAVCR2 (Hsa)
- Xrcc1 (X-ray repair cross complementing 1): implicated via orthology, IEA based on XRCC1 (Hsa)
- Ifngr1 (interferon gamma receptor 1): implicated via orthology, IEA based on IFNGR1 (Hsa)
- Il4r (interleukin 4 receptor): implicated via orthology, IEA based on IL4R (Hsa)

Further genes annotated to more specific terms (99):
- Adam17 (ADAM metallopeptidase domain 17)
- Apoc1 (apolipoprotein C1)
- Apoe (apolipoprotein E)
- Bdnf (brain-derived neurotrophic factor)
- C3 (complement C3)
- Casp1 (caspase 1)
- Casp8 (caspase 8)
- Ccl20 (C-C motif chemokine ligand 20)
- Ccl26 (C-C motif chemokine ligand 26)
- Ccl27 (C-C motif chemokine ligand 27)
- Ccr1 (C-C motif chemokine receptor 1)
- Ccr1l1 (chemokine (C-C motif) receptor 1-like 1)
- Ccr2 (C-C motif chemokine receptor 2)
- Ccr3 (C-C motif chemokine receptor 3)
- Ccr5 (C-C motif chemokine receptor 5)
- Cd40 (CD40 molecule)
- Cdsn (corneodesmosin)
- Cldn1 (claudin 1)
- Cldn23 (claudin 23)
- Cma1 (chymase 1)
- Col6a5 (collagen type VI alpha 5 chain)
- Ctla4 (cytotoxic T-lymphocyte-associated protein 4)
- Ctse (cathepsin E)
- Cx3cl1 (C-X3-C motif chemokine ligand 1)
- Cx3cr1 (C-X3-C motif chemokine receptor 1)
- Ear1 (eosinophil-associated, ribonuclease A family, member 1)
- Ear1l1 (eosinophil-associated, ribonuclease A family, member 1 like 1)
- F2 (coagulation factor II, thrombin)
- Fcgr2a (Fc gamma receptor 2A)
- Fcgr2al1 (Fc gamma receptor 2A like 1)
- Flg (filaggrin)
- Flt1 (Fms related receptor tyrosine kinase 1)
- Gstm1 (glutathione S-transferase mu 1)
- Gstm2 (glutathione S-transferase mu 2)
- Gstp1 (glutathione S-transferase pi 1)
- Gstt1 (glutathione S-transferase theta 1)
- Havcr1 (hepatitis A virus cellular receptor 1)
- Havcr1l1 (hepatitis A virus cellular receptor 1 like 1)
- Havcr1l2 (hepatitis A virus cellular receptor 1 like 2)
- Hnmt (histamine N-methyltransferase)
- Ifng (interferon gamma)
- Il13ra1 (interleukin 13 receptor subunit alpha 1)
- Il13ra1-ps1 (interleukin 13 receptor subunit alpha 1, pseudogene 1)
- Il13ra2 (interleukin 13 receptor subunit alpha 2)
- Il17a (interleukin 17A)
- Il17f (interleukin 17F)
- Il18bp (interleukin 18 binding protein)
- Il2 (interleukin 2)
- Il21r (interleukin 21 receptor)
- Il25 (interleukin 25)
- Il4 (interleukin 4)
- Il5 (interleukin 5)
- Kdr (kinase insert domain receptor)
- Klk7 (kallikrein-related peptidase 7)
- LOC100361866 (eosinophil cationic protein-like)
- Mbl2 (mannose binding lectin 2)
- Mir155 (microRNA 155)
- Mir21 (microRNA 21)
- Mmp3 (matrix metallopeptidase 3)
- Mmp9 (matrix metallopeptidase 9)
- Ms4a2 (membrane spanning 4-domains A2)
- Nat1 (N-acetyltransferase 1)
- Nat2 (N-acetyltransferase 2)
- Nat3 (N-acetyltransferase 3)
- Nfkbia (NFKB inhibitor alpha)
- Nfkbiz (NFKB inhibitor zeta)
- Ngf (nerve growth factor)
- Ngfr (nerve growth factor receptor)
- Nod1 (nucleotide-binding oligomerization domain containing 1)
- Npsr1 (neuropeptide S receptor 1)
- Nr1i2 (nuclear receptor subfamily 1, group I, member 2)
- Ntrk1 (neurotrophic receptor tyrosine kinase 1)
- Phf11 (PHD finger protein 11)
- Phf11a (PHD finger protein 11A)
- Phf11b (PHD finger protein 11B)
- Relb (RELB proto-oncogene, NF-kB subunit)
- Rnase17 (ribonuclease 17)
- Rnase3 (ribonuclease A family member 3)
- Selp (selectin P)
- Sharpin (SHANK-associated RH domain interactor)
- Shoc2 (SHOC2 leucine-rich repeat scaffold protein)
- Stat6 (signal transducer and activator of transcription 6)
- Tap2 (transporter 2, ATP binding cassette subfamily B member)
- Tgfb1 (transforming growth factor, beta 1)
- Timd2 (T-cell immunoglobulin and mucin domain containing 2)
- Timd4 (T-cell immunoglobulin and mucin domain containing 4)
- Tlr2 (toll-like receptor 2)
- Tlr4 (toll-like receptor 4)
- Tlr7 (toll-like receptor 7)
- Tlr8 (toll-like receptor 8)
- Tmem79 (transmembrane protein 79)
- Tnf (tumor necrosis factor)
- Tnfaip6 (TNF alpha induced protein 6)
- Traf3ip2 (Traf3 interacting protein 2)
- Trpv3 (transient receptor potential cation channel, subfamily V, member 3)
- Tslp (thymic stromal lymphopoietin)
- Vdr (vitamin D receptor)
- Vegfa (vascular endothelial growth factor A)
- Wasl (WASP like actin nucleation promoting factor)
